Organism: Mus musculus
Source: Gene Ontology annotations
Aspect: cellular component
Further genes annotated only to more specific terms: 866
Evidence codes: IBA biological aspect of ancestor; IDA direct assay; IEA electronic annotation; ISO sequence orthology; ISS sequence or structural similarity; TAS traceable author statement

Genes annotated directly (14):
- Abcb6 (ATP-binding cassette, sub-family B member 6): located in, ISO; IEA
- Adap2 (ArfGAP with dual PH domains 2): located in, ISS; ISO
- Atp5f1d (ATP synthase F1 subunit delta): located in, ISO
- Bbc3 (BCL2 binding component 3): located in, ISO PMID:11463391
- Bik (BCL2-interacting killer): is active in, IBA | located in, IDA PMID:9525867
- Cidea (cell death-inducing DNA fragmentation factor, alpha subunit-like effector A): located in, IDA PMID:12910269
- Fkbp8 (FK506 binding protein 8): is active in, IBA | located in, IDA (part of fibroblast) PMID:15105374; IEA
- Hsd17b8 (hydroxysteroid 17-beta dehydrogenase 8): located in, IDA (part of liver) PMID:8940387; IDA (part of metanephros) PMID:8940387
- Pemt (phosphatidylethanolamine N-methyltransferase): located in, TAS PMID:8978486
- Sh3glb1 (SH3-domain GRB2-like B1 (endophilin)): located in, ISO PMID:11259440
- Slc25a14: located in, IDA PMID:9852133; IEA
- Slc25a20: is active in, IBA
- Tomm20: located in, IDA PMID:12925707; IEA
- Ucp1: located in, IDA PMID:12910269; IEA

Genes annotated directly: located in, IEA (15):
- Ucp2
- Slc25a30 (solute carrier family 25, member 30)
- Cpt1b (carnitine palmitoyltransferase 1b, muscle)
- Timm8a1
- Cox5b (cytochrome c oxidase subunit 5B)
- Slc25a11
- Timm8a2
- Immt
- Ucp3
- Slc25a10
- Bnip3 (BCL2/adenovirus E1B interacting protein 3)
- Sdhd (succinate dehydrogenase complex, subunit D, integral membrane protein)
- Timm10b
- Bnip3l (BCL2/adenovirus E1B interacting protein 3-like)
- Timm8b

GO term: mitochondrial envelope
The double lipid bilayer enclosing the mitochondrion and separating its contents from the cell cytoplasm; includes the intermembrane space.
Identifier: GO:0005740
Parent terms: is a organelle envelope; part of mitochondrion
Child terms with annotated genes: mitochondrial permeability transition pore complex (7); mitochondrial intermembrane space (96); mitochondrial membrane (846)
